Organism: Macaca mulatta
Source: Gene Ontology annotations
Aspect: biological process
Evidence codes: IBA biological aspect of ancestor; IEA electronic annotation

Genes annotated directly (3):
- TACC3 (transforming acidic coiled-coil containing protein 3): involved in, IBA
- TACC1 (transforming acidic coiled-coil containing protein 1): involved in, IBA
- TACC2 (transforming acidic coiled-coil containing protein 2): involved in, IBA

Genes annotated directly: involved in, IEA (9):
EZR KPNB1 NUMA1 DLG1 RAB11A TPPP PLK1 LIMK2 MISP

GO term: astral microtubule organization
A process that is carried out at the cellular level which results in the assembly, arrangement of constituent parts, or disassembly of astral microtubules, any of the spindle microtubules that radiate in all directions from the spindle poles.
Identifier: GO:0030953
Synonyms: astral microtubule organisation
Parent terms: is a spindle organization; is a cytoplasmic microtubule organization
